Organism: Mus musculus
Source: miEAA, miRWalk GO mature

microRNAs (1):
mmu-miR-301b-3p

microRNA set: GO0050798 activated t cell proliferation
